Therapeutic Target Database, preclinical target

Drugs by highest clinical status
Discontinued in Phase 2: T487 (antagonist)
Preclinical: dioscin (antagonist); JT07
Investigative: kallstroemin D (antagonist); NBI-74330 (antagonist); Sch-900875 (antagonist); hypoglaucin A (antagonist)

Function: Binds to CCL21. Probably promotes cell chemotaxis response. Isoform 1: Receptor for the C-X-C chemokine CXCL9, CXCL10 and CXCL11 and mediates the proliferation, survival and angiogenic activity of human mesangial cells (HMC) through a heterotrimeric G-protein signaling pathway.
Class: GPCR rhodopsin
Synonyms: Interferon-inducible protein 10 receptor; IP-10 receptor; GPR9; G protein-coupled receptor 9; Chemokine receptor CXCR3/interferon-inducible protein-10; Chemokine receptor CXCR3; CXCR3/IP-10; CXCR-3; CXC-R3; CKR-L2; CD183 antigen; CD183
Gene: CXCR3
Target: C-X-C chemokine receptor type 3 (CXCR3)
